Formation of annular gap junctions
Homo sapiens, miEAA, miRPathDB Reactome mature

microRNAs (2):
- hsa-miR-376a-5p
- hsa-miR-615-3p
